Organism: Homo sapiens
Source: Enrichr library Rummagene kinases
Set type: gene sets mined from supplementary tables of open-access papers
Resource: https://rummagene.com/

Genes (11):
- B3GNT6 (UDP-GlcNAc:betaGal beta-1,3-N-acetylglucosaminyltransferase 6)
- ZNF880 (zinc finger protein 880)
- PDLIM5 (PDZ and LIM domain 5)
- SH3RF1 (SH3 domain containing ring finger 1)
- EVX2 (even-skipped homeobox 2)
- SLC30A4 (solute carrier family 30 member 4)
- ACP3 (acid phosphatase 3)
- SP8 (Sp8 transcription factor)
- EVX1 (even-skipped homeobox 1)
- AMD1 (adenosylmethionine decarboxylase 1)
- OR51T1 (olfactory receptor family 51 subfamily T member 1)

Set: PMC4590705-13062 2015 86 MOESM1 ESM.xlsx-Gene A - ATM-Unnamed 12 ATM
Study: PMC4590705
